ZNF496 (zinc finger protein 496)
Homo sapiens, ChEA3, Enrichr query co-occurrence library

Content: the 300 genes that most often appear with the factor in gene lists submitted for enrichment analysis

Co-occurring genes (299):
NCOA3, PXDN, LRIG1, HOOK2, PDPK1, CTDSP2, HHAT, DDR2, EGR1, BHLHE40, AURKB, CELSR1, ITM2C, HOOK1, FGFR1, FANCA, DDIT4, NOTCH1, CHD6, TRAF3, MRTFA, AGRN, SOX4, ETV5, IGF1R,
ZFP36L1, FLNB, PIGU, POLR1G, CDT1, MYC, JUN, PTP4A3, CDKN1A, FASN, TCF7L1, SREBF1, POLR1B, PKN1, DNPEP, PTPRS, PATZ1, KDM6B, PRKCSH, SMAD3, DNMT3A, KLF6, SRCAP, MYBL2, FOS,
DUSP6, TRAF4, MELTF, GNPDA1, NCOR2, HECA, VEGFA, NFIC, SMIM29, KCTD15, FADS1, JUNB, RERE, HSPG2, PLEC, MEF2D, BTG2, DLEC1, PGAP3, EPRS1, ID3, FSCN1, VSIG2, IRS2, IGFBP4,
RARA, CCND1, NDRG1, COLEC11, KMT2B, BCL9L, PDLIM7, TCF7L2, MLF2, SLC7A5, ARHGEF2, LAMA5, TSC22D1, SGK1, RNASE12, LMNB1, BACH2, GRAMD1A, PHLDA1, AHNAK, PRNP, PHGDH, DDOST, IRF1, ARID5B,
ZMIZ1, ITGA6, ASNS, MCM7, PIEZO1, FOSL2, PITRM1, ABLIM1, ATF3, PLPPR3, IER2, SLC2A1, PKM, MIDN, ACTN1, CHEK2, SLC7A1, PCDHB16, MTHFD1L, KHSRP, HMGA1, LONP1, PIM3, SOCS3, NAV1,
TNRC18, ZFHX3, TLE3, TRIB2, E2F2, RHOB, DUSP12, HDAC7, SH3PXD2A, SERPINE2, THBS1, TINAGL1, SERPINH1, MCM5, IRF2BP2, NR1D1, PLXNA1, LGALS1, GATD3, FADS2, LTBP4, CHD3, RRM2, ZFP36L2, EPHA2,
INF2, AXIN2, TRIB1, SLC25A21, CCND2, CIC, TSC22D3, DAB2IP, PTPRF, TGIF1, GADD45B, TNS1, CDCA7, ABCA1, SOCS2, ACTG1, DPYSL2, KLF9, NR4A1, MSI2, MKNK2, PIK3R1, GDF15, ZYX, KDM5B,
GLUL, EEF2, EEIG1, NIBAN1, PPARD, SLC12A7, VIM, LMO4, SESN2, MTHFD2, SLC1A5, DUSP5, FOXK1, COL1A1, GSE1, KLF4, TTYH3, DUSP4, LAMC1, CEBPB, ACTB, PFKP, ARID1B, SLC29A1, TFAP4,
DHX15, TUBB2A, SULF2, TXNIP, SLC6A9, LASP1, NREP, LFNG, BCL2L11, CACNA1A, AHDC1, AXL, MYH9, EIF4B, FOXP4, LRP5, INPPL1, PLXNB2, CSRP1, HNRNPU, LRP8, GPT2, SLC19A1, JUP, CKB,
UHRF1, PPP1R15A, KLF13, CCN2, PFKFB3, TRIB3, SFPQ, APP, ZMYND8, MCL1, HOOK3, PCK2, SMAD7, EFNA2, AFF1, CCNG2, SCARB1, MKI67, SHMT2, SLC1A4, BAZ2A, ECE1, FN1, LMNA, TRIM24,
VGLL4, PLEKHG2, MFGE8, FOXO3, B3GNT2, FEM1C, TAGLN2, FYN, TIMELESS, NPM1, HPCAL1, SREBF2, PMEPA1, IRS1, LDLR, MARCKS, DOT1L, BCL11A, TRIO, SPRED2, CPNE1, SPSB1, CDK6, ID2, RREB1,
SORBS3, PABPC1, GPC1, IVNS1ABP, HSPA8, CIRBP, SLC38A1, SRC, HIP1, HIPK2, CSRNP1, CBX2, PRPF38B, MXI1, LTBP2, SOX12, ID1, SCMH1, TGFBR2, ATP8B2, SBNO2, TGIF2, PLPP3, COTL1
